Organism: Caenorhabditis elegans
Source: Gene Ontology annotations
Aspect: biological process
Evidence codes: IMP mutant phenotype

Genes annotated directly (1):
- rec-8 (Meiotic recombination protein rec-8): involved in, IMP PMID:15215209

Further genes annotated to more specific terms (4):
cul-2, elc-1, rbx-1, zyg-11

GO term: meiotic chromosome movement towards spindle pole
The cell cycle process in which the directed movement of chromosomes from the center of the spindle towards the spindle poles takes place, mediated by the shortening of microtubules attached to the chromosomes. This occurs during meiosis.
Identifier: GO:0016344
Synonyms: chromosome migration to spindle pole during meiosis; chromosome movement towards spindle pole during meiosis; meiotic chromosome movement to spindle pole
Parent terms: is a chromosome movement towards spindle pole; is a meiotic cell cycle process; part of meiotic chromosome segregation
Child terms with annotated genes: sister chromosome movement towards spindle pole involved in meiotic sister chromatid segregation (4)
